PMC8906867-pbio.3001569.s011.xlsx-All Genes Up In HEK XBP1s ATF6-S7 Data List Of All Genes That Were Upregulated In HEK293DAX Cells For XBP1s ATF6 Vs Basal EPHA3
Homo sapiens, Enrichr library Rummagene kinases

Study: PMC8906867
Set type: gene sets mined from supplementary tables of open-access papers
Resource: https://rummagene.com/

Genes (563):
SSR3, SCYL1, PIM2, PTMA, RPL36A, MORF4L2, PDGFRL, EIF2A, SPCS2, GPC4, HERPUD1, LMAN2, CADPS2, CENPX, DDX49, FKBP2, DNAJC10, CDK5RAP3, EMC9, PJA2, PDIA4, UBE2J1, PDXK, COPE, ZNF836,
MIS12, DNAJB11, ARFGAP3, DERL2, GALK2, PRRC1, MAN1A1, ZNF722, ODR4, HMGCS1, TMED7-TICAM2, SF3B5, CLPTM1L, PDIA5, SLC7A8, HDLBP, SRP54, SUCO, HMG20B, NDRG1, LOX, LRRC45, DNAJC12, DERL3, TMED9,
GOLGA2, TMEM214, SRP19, POLR1E, ZC3H7A, PLEKHA6, RUSF1, WIPI1, SLC9D1, TMEM41B, P4HB, STARD4, QPCTL, TPT1P8, SLC7A5, CKS1B, CCPG1, UGDH, HK2, HSD17B4, ARF1, RPN2, TMED3, ZNF506, IMPDH1,
NFXL1, RNF113A, PITPNM1, TPT1, UAP1, TMBIM1, CCN2, SND1, RRP12, SEC31A, RBM15B, B9D1, TM9SF1, SHCBP1, DNAJC25-GNG10, MXD1, LTK, EDEM3, ZNF679, GTPBP2, SELENOS, GFPT1, PNP, SLC39A14, CCDC174,
SELENOM, AP3D1, DPP9, RNF128, FNDC3B, FZD2, ATF3, TRNP1, BHLHE40, MMACHC, MPV17L2, TXNDC11, TUBB3, NANS, UGGT1, AARS1, DDIT3, ACOT9, SSR2, ACSS1, ARHGEF9, SLC52A2, WFS1, MICAL2, STT3A,
ATF4, MAGT1, BHLHA15, ENTPD7, SLC2A14, ALG2, SULF1, EPRS1, SRPRB, ZNF3, CARS1, COG3, SRPRA, TPP2, GZF1, TMEM50B, LMAN1, COPG1, DYRK4, ATAD3A, HSPA12A, GPT2, ATP2A2, CDK2AP2, HSP90B2P,
GOSR2, ANKRD1, GMPPA, TMX2, ZFAND2A, RNASEH1, SLFN11, AKNA, CTAGE4, SPCS3, OSBPL6, TUFT1, ARF4, POU3F2, CTAGE15, RPL36AL, FBXL6, RGS16, MVD, TMED10, GRM8, CNPY3, SLC52A1, RHOQ, MYADM,
MYDGF, TMEM165, HYOU1, RNASE4, PYCR1, AKAP17A, TJP2, PAIP2B, CSGALNACT2, TRABD, N4BP2, STX5, FANCG, CTAGE1, CCND2, TXNDC5, TARS3, OSTC, PACSIN2, SPRYD3, SESN2, TFG, ZNF184, CCDC181, TSPAN13,
ECI2, PPP1R15A, MTHFD2, PSPH, MANF, LRRC59, SURF4, GPHRB, PDIA3, CREB3, CETN2, CRELD1, SLFN13, OSBP, WARS1, DRC8, BEST1, CHPF, FAM3C, HOXA11, PLOD1, UBE2O, HSPA5, NHSL1, CANX,
CLCC1, CTAGE9, CBX8, LIPA, DNAJC3, CCDC163, SRP68, MSTO1, SERP1, EIF4EBP1, ADM2, KANK1, DHCR7, SEC63, KDELR2, HSP90B1, RASSF1, ARRDC4, FICD, SRP72, ESRP1, FTSJ1, AKAP17BP, NHP2, PRMT5,
GMPPB, RAB24, PRDX4, GOLPH3L, ALG5, MTFR1, FEZF1, FKBP14, MRPL22, NUCB2, H2BC18, TMEM132E, PRKCZ, SFXN3, SLC10A7, RWDD2A, TBL2, TIMM17A, PPIL1, ERP29, SEC23B, ASNS, SLC7A1, NIBAN1, COPB2,
MSN, RPN1, ARFGEF3, ARHGEF2, ZNF526, CHAC1, COASY, TVP23B, SEC61G, MED10, FKBP1A, EBNA1BP2, ARRDC3, PPIB, MPC1, ZNF622, BORCS6, SEC13, KIAA0513, FAM174B, VCP, COPB1, PIGA, SARAF, ALG12,
RAPGEF2, RAD9A, PLA2G3, OLIG2, KRT18, PRSS16, CDC42EP1, CYB5D1, ERAP1, RAB1A, SLC2A3, GMDS, NSDHL, PCDHGC3, SLC6A9, DUSP16, LONP1, PDK2, HACL2, TMEM39A, CRELD2, CBLB, TXNDC15, NUS1, STC2,
CCN1, MED8, CNN2, SDF2L1, SLC38A10, MOGS, PARM1, MCFD2, SLC33A1, PREB, RCN1, ARMCX3, DAD1, SLC7A11, LARP1B, FKBP1C, MCUR1, CALR, FARSA, HM13, CDC6, CSRP1, PKD2, UFM1, XPOT,
DNAJB9, CYB561, EIF2AK3, CALU, PCK2, MRPS18B, HABP4, DLX3, TIFA, TSC22D3, KATNB1, DPM2, PSMA5, BLOC1S3, SLC67A2, ADAMTS17, BRICD5, TBC1D30, ISOC2, HMCN2, ANXA6, TMEM45A, FKBP11, ARFGAP1, PGM1,
ANG, EDEM2, ZBED3, SIL1, MIF4GD, ORAI2, ERP44, SYVN1, ACADVL, ATP8B2, STOX2, JMJD6, CBX4, AK2, EHD4, ZBTB5, ERLEC1, ATAD3B, UBE2QL1, LPAR3, STX3, CTAGE6, DDIT4, PSMC4, RAB9B,
GPHRA, ARHGEF37, DDOST, SHC1, COL14A1, CKAP4, GLRX, SEC61A1, ERO1B, CAMTA1, GABARAPL3, TRIB3, VEGFA, CCDC86, DNAJB5, STARD5, MIA3, SCD, PER1, MBNL2, TVP23C, SETD7, MLEC, CTAGE8, STEAP3,
FGF23, MIA2, YIF1B, BCL2L2, NFKBIB, LYSMD3, COPA, ZNF735, ARL1, B4GALT2, IFT172, IFRD1, SLC3A2, SLC1A4, PLOD3, SELENOK, PC, SSR1, MCTP2, ATF7IP2, PLPP5, LTBP4, CTH, HSD17B7, TLL2,
GOT1, USO1, TRAM1, CNOT3, ARCN1, ALDH4A1, KDELR3, GORASP2, SDF4, DAP, ARFIP2, ST6GALNAC4, SETX, PLCD1, ARG2, CREB3L2, RAB39B, KLF15, MESD, CYCS, TMEM258, EMD, GOLGA5, CEBPG, NUCB1,
HID1, TMED2, SRM, ZNF486, YIF1A, AMPD2, RAB3D, EEF2K, OPTN, MTFP1, GOLGB1, SLC35B1, RABAC1, TMED7, GABARAPL1, XBP1, TRIM27, AIFM1, DNAJC6, AKR1A1, FBXO16, DNAJC25, EDEM1, HSPA13, SLC39A7,
CTBP2, EHD1, SEL1L, PI4K2A, EML2, TPM4, SEC24C, TIMM10B, ATG13, ZNF841, PGM3, SSR4, MTDH, COPZ1, TIMM9, KCNK6, SHMT2, CISD2, DHDDS, MON1B, PDIA6, CREB5, FAM222A, DPAGT1, GCLC,
TSPYL2, UBA5, AACS, ATAD3C, KRT8, SLC50A1, SH3BGRL3, RPS6KA2, PSAT1, LMCD1, AZI2, SEC24D, SLC35D4, NR4A2, DSE, OS9, MGAT2, ZNF267, RRBP1, TVP23C-CDRT4, SEC11C, SEC61B, CCNB1IP1, CALCA, SMIM14,
YARS1, REPS2, P3H1, TMEM120A, MAP1B, CDR2, TTC17, CBY1, FKBP10, ENTREP1, FNDC3A, NSMCE4A, PIGH
